Organism: Homo sapiens
Source: SynGO

Annotated genes (23):
- ADAM22 (ADAM metallopeptidase domain 22): PMID 16990550 (intacttissue, generic, overexpression)
- C1QL2 (complement C1q like 2): PMID 27133466 (intacttissue, cultneuron, nonneuron, em, confocal, knockout, antibody)
- C1QL3 (complement C1q like 3): PMID 27133466 (intacttissue, cultneuron, nonneuron, em, confocal, knockout, overexpression, antibody)
- CACNG2 (calcium voltage-gated channel auxiliary subunit gamma 2): PMID 18753375 (intacttissue, patchclamp, generic, knockout)
- CACNG3 (calcium voltage-gated channel auxiliary subunit gamma 3): PMID 18753375 (intacttissue, patchclamp, generic, knockout)
- CACNG7 (calcium voltage-gated channel auxiliary subunit gamma 7): PMID 23872597 (cultneuron, patchclamp, generic, wb, generic, knockout, rnai, overexpression)
- CNIH3 (cornichon family AMPA receptor auxiliary protein 3): PMID 23522044 (intacttissue, patchclamp, rnai)
- DLG1 (discs large MAGUK scaffold protein 1): PMID 12805297 (cultneuron, confocal, patchclamp, overexpression, antibody); PMID 20133708 (intacttissue, patchclamp, generic, wb, knockout, overexpression, antibody)
- DLG2 (discs large MAGUK scaffold protein 2): PMID 17046693 (intacttissue, cultneuron, confocal, patchclamp, field, generic, wb, generic, knockout, rnai, overexpression, antibody)
- DLG4 (discs large MAGUK scaffold protein 4): PMID 17046693 (intacttissue, cultneuron, confocal, patchclamp, field, generic, wb, generic, knockout, rnai, overexpression, antibody)
- ERBB2 (erb-b2 receptor tyrosine kinase 2): PMID 22184199 (intacttissue, confocal, knockout)
- ERBB4 (erb-b2 receptor tyrosine kinase 4): PMID 22184199 (intacttissue, confocal, knockout)
- GIT1 (GIT ArfGAP 1): PMID 25284783 (cultneuron, confocal, patchclamp, rnai)
- GPHN (gephyrin): PMID 8264797 (cultneuron, confocal, rnai); PMID 10531433 (intacttissue, cultneuron, confocal, knockout)
- LGI1 (leucine rich glioma inactivated 1): PMID 20133599 (intacttissue, patchclamp, knockout)
- LHFPL4 (LHFPL tetraspan subfamily member 4): PMID 28279354 (intacttissue, cultneuron, confocal, patchclamp, rnai)
- NETO1 (neuropilin and tolloid like 1): PMID 26720915 (intacttissue, cultneuron, confocal, patchclamp, overexpression)
- NETO2 (neuropilin and tolloid like 2): PMID 26720915 (intacttissue, cultneuron, confocal, patchclamp, overexpression)
- NPTX1 (neuronal pentraxin 1): PMID 29024665 (cultneuron, confocal, rnai, antagonist)
- NPTX2 (neuronal pentraxin 2): PMID 10399937 (intacttissue, cultneuron, nonneuron, confocal, ip, overexpression, antibody)
- NPTXR (neuronal pentraxin receptor): PMID 27986928 (cultneuron, confocal, generic, ip, rnai)
- NRXN3 (neurexin 3): PMID 27133466 (cultneuron, nonneuron, confocal, overexpression)
- RAPSN (receptor associated protein of the synapse): PMID 27839998 (intacttissue, nonneuron, confocal, ip, knockout, overexpression, antibody)

Synaptic term: neurotransmitter receptor localization to postsynaptic specialization membrane
GO term: GO:0099645
